Tfap2c (transcription factor AP-2, gamma) (part 3 of 8)
Mus musculus, UniBind robust binding sites

Method: ChIP-seq peaks with a well-placed motif match, within 1000 bases of a transcription start site; from most of the collection's experiments

Genes with a site, most supported first, continued:
ENSMUSG00000062588, Rgs20, Atp6v1h, Oprk1, Npbwr1, Rb1cc1, ENSMUSG00000090031, Alkal1, ENSMUSG00000102706, Gm19026, St18, Gm37489, ENSMUSG00000048538, ENSMUSG00000097797, Gm16284, Gm37629, Sntg1, Rrs1, ENSMUSG00000079671, Mybl1, Vcpip1, Gm39590, Mcmdc2, Tcf24, ENSMUSG00000104025,
Cops5, Gm15603, Gm5522, Gm28659, Prex2, A830018L16Rik, ENSMUSG00000069620, Prdm14, Tram1, ENSMUSG00000095853, Eya1, Msc, ENSMUSG00000054493, ENSMUSG00000081201, Trpa1, Kcnb2, Gm28669, ENSMUSG00000101652, Terf1, Rpl7, Gm28095, Eloc, D030040B21Rik, Tmem70, Ly96,
Gm29649, Jph1, Gdap1, Gm28785, ENSMUSG00000101589, Crispld1, Gm16070, Gm45784, Gm28756, Defb44-ps, Tfap2d, Gm15825, ENSMUSG00000100720, Mcm3, Paqr8, 6720483E21Rik, Tmem14a, Gm7094, ENSMUSG00000099343, Gm7658, Kcnq5, Gm5696, Rims1, Ppp1r14bl, ENSMUSG00000102766,
Ogfrl1, B3gat2, Smap1, Col9a1, Col19a1, Adgrb3, Gm9884, Spata31e2, ENSMUSG00000053185, Gm6473, ENSMUSG00000101180, Gm9458, Khdrbs2, Gm24732, Prim2, 1700001G17Rik, Rab23, Gm37905, Gm15455, Bend6, Gm23792, Gm38157, Gm26788, Imp4, Vma22,
Gm28306, Ptpn18, ENSMUSG00000100280, Gm28419, Prss40, Amer3, ENSMUSG00000045815, ENSMUSG00000104098, Fam168b, Plekhb2, Gm38049, ENSMUSG00000102202, Mir6897, Uggt1, Arid5a, Mir6898, Lman2l, Cnnm4, ENSMUSG00000106081, Gm42417, Fam178b, Cox5b, Actr1b, Zap70, Gm38115,
ENSMUSG00000080054, ENSMUSG00000095944, Vwa3b, Cnga3, Unc50, Coa5, Gm43213, 4930594C11Rik, ENSMUSG00000089767, ENSMUSG00000102650, Cracdl, Lipt1, Mrpl30, Mitd1, Gm16151, Aff3, Gm38135, ENSMUSG00000103531, Lonrf2, Chst10, Npas2, Rpl31, Snord89, ENSMUSG00000102471, Creg2,
ENSMUSG00000097083, Rfx8, 1700066B17Rik, Il1r2, Gm16894, Gm37347, Il1r1, Il18r1, Slc9a2, Slc67a2, ENSMUSG00000103106, Pou3f3, ENSMUSG00000097063, Mrps9, Gpr45, Gm29041, Ecrg4, ENSMUSG00000090243, ENSMUSG00000101395, Bivm, Gulp1, Gm23984, Wdr75, ENSMUSG00000090682, Dnah7b,
Dnah7c, ENSMUSG00000081185, Tmeff2, Cavin2, Gm5253, Nabp1, Gm28323, Stat1, Gm5975, Nab1, Rps27a-ps1, ENSMUSG00000100007, Nemp2, Ormdl1, Pms1, Gm28778, Asnsd1, Gm28551, Asdurf, Dnah7a, Hecw2, Ccdc150, Pgap1, Ankrd44, Sf3b1,
Gm17971, Hspd1, Hspe1, Mob4, Boll, Plcl1, 1700066M21Rik, 4930558J18Rik, Maip1, Tyw5, Gm8581, Kctd18, Sgo2a, Aox3, Clk1, Ppil3, Nif3l1, Orc2, Gm15834, Ndufb3, Hycc2, Cflar, Casp8, Gm25502, Capstert,
Tmem237, ENSMUSG00000097573, Als2, Cdk15, Nop58, Ica1l, Gm15464, Rpl18-ps1, ENSMUSG00000080800, Pard3b, Gm11599, Ino80d, Ino80dos, Eef1b2, Ndufs1, ENSMUSG00000098850, Platr12, 1700039I01Rik, Zdbf2, ENSMUSG00000087561, ENSMUSG00000092705, ENSMUSG00000081643, Adam23, ENSMUSG00000086836, Klf7,
Creb1, Mettl21a, Gm28982, Ccnyl1, 2810408I11Rik, Plekhm3, Rpl10a-ps1, Crygd, Cryga, Pth2r, Gm28728, Gm5255, Crygf, ENSMUSG00000081623, Gm15659, Map2, Unc80, Rpe, Kansl1l, Acadl, Lancl1, Gm16076, ENSMUSG00000101387, Spag16, Fn1,
Apol7d, ENSMUSG00000099707, Gm28818, Gm8885, Gm4319, ENSMUSG00000094050, ENSMUSG00000093956, ENSMUSG00000093843, Tmem169, Pecr, Xrcc5, Marchf4, Smarcal1, Rpl37a, Igfbp2, Igfbp5, ENSMUSG00000100444, Tns1, Rufy4, Mir1928, Arpc2, Gm29358, Slc11a1, Vil1, Cnot9,
Usp37, ENSMUSG00000093155, Rnf25, Stk36, Cyp27a1, Prkag3, Wnt10a, Fev, Cryba2, Mir375, Abcb6, Gm29253, Glb1l, Stk16, Tuba4a, Gm28294, Ptprn, Resp18, Des, Gm15179, Asic4, Stk11ip, Slc4a3, Epha4, Gm28386,
Pax3, Rnf228, Sgpp2, Farsb, Mogat1, ENSMUSG00000090486, Acsl3, Utp14b, Gm29187, Ap1s3, Mrpl44, 2310015K22Rik, Gm6189, Dock10, Gm7516, Rhbdd1, Col4a4, Col4a3, ENSMUSG00000065055, Mff, ENSMUSG00000097564, Gm47791, Gm28942, ENSMUSG00000113880, ENSMUSG00000113973,
ENSMUSG00000113084, ENSMUSG00000113925, Gm47955, Gm47959, ENSMUSG00000101784, ENSMUSG00000100190, Gm47969, ENSMUSG00000104423, Krtap28-13, Daw1, Sphkap, ENSMUSG00000100580, Gm24555, Pid1, Slc16a14, Rpl19-ps1, ENSMUSG00000098842, Gm16025, Gm16092, Mir8096, ENSMUSG00000094834, Gm18180, Spata3, 2810459M11Rik, Psmd1,
Armc9, Gm28627, Nmur1, Pde6d, Cops7b, Nppc, Dis3l2, Gm38021, Gm37447, Akp-ps1, Ecel1, Chrng, Eif4e2, Efhd1, Efhd1os, Snorc, Ngef, Neu2, Inpp5d, Gm19582, Usp40, Ugt1a8, Ugt1a7c, Dnajb3, Trpm8,
ENSMUSG00000099848, Gm5259, Gbx2, LOC102637806, Drc11, 4930434B07Rik, Gm28721, Mlph, Prlh, Rbm44, Ramp1, Scly, Gm17090, Espnl, Klhl30, Erfe, Ilkap, ENSMUSG00000100253, Gm28381, ENSMUSG00000101705, Twist2, Gm29100, Gm37048, Ndufa10, Or6b2b,
Or6b3, Otos, Gm29482, ENSMUSG00000100781, ENSMUSG00000101995, Mir149, Rnpepl1, 5033417F24Rik, Capn10, 9430060I03Rik, Aqp12, Kif1a, Agxt, Mab21l4, Crocc2, Mterf4, Gm28535, Ano7, Bok, ENSMUSG00000101952, D2hgdh, Gm5264, Fam174a, St8sia4, Slco4c1,
Panct2, Macir, Gm53038, Gin1, Ppip5k2, ENSMUSG00000089782, Cntnap5b, Cdh20, ENSMUSG00000084704, Rnf152, Gm17634, ENSMUSG00000067017, ENSMUSG00000101214, ENSMUSG00000101330, Tnfrsf11a, ENSMUSG00000097612, Phlpp1, ENSMUSG00000054006, Bcl2, Kdsr, Serpinb5, Serpinb8, Cdh7, Gm28189, Cntnap5a,
Gm17916, Tsn, Nifk, Clasp1, Gm26080, Rnu4atac, ENSMUSG00000107722, Gm28467, Gli2, ENSMUSG00000101179, Inhbb, Gm27184, Tmem185b, Ptpn4, Gm29658, Tmem177, Gm17973, Cfap221, Sctr, Steap3, C1ql2, En1, ENSMUSG00000101386, Insig2, Gm37174,
ENSMUSG00000101791, Ccdc93, Ddx18, Dpp10, Actr3, Slc35f5, ENSMUSG00000101015, Gpr39, Lypd1, Nckap5, Gm8451, Tmem163, Ubxn4, Dars1, Cxcr4, Thsd7b, Cd55b, Cd55os, Cd55, ENSMUSG00000085526, Yod1, Gm28856, Il10, Gm25549, Dyrk3,
Rassf5, Srgap2, Avpr1b, ENSMUSG00000095841, Rab7b, Slc26a9, Pm20d1, Rab29, Slc45a3, Gm29103, Slc60a1, Gm37120, Cdk18, Gm29629, Gm10188, Gm7241, Klhdc8a, Gm15849, Tmcc2, Rbbp5, 6030442K20Rik, Cntn2, Nfasc, Lrrn2, Gm38308,
ENSMUSG00000101102, Ppp1r15b, Gm26616, Plekha6, Gm19461, Gm28040, Golt1a, Kiss1, Etnk2, Sox13, Zbed6, Zc3h11a, Lax1, Mir6903, Gm37368, Atp2b4, Optc, Gm1627, Btg2, Chit1, Mybph, Adora1, Myog, Ppfia4, Adipor1,
Klhl12, Gm37935, Kdm5b, Syt2, Gm26783, Ube2t, Lgr6, Gm15445, Gpr37l1, Gm26642, Elf3, Timm17a, Lmod1, Gm28277, Mir1231, ENSMUSG00000054412, Tnni1, Lad1, Tnnt2, Pkp1, Ascl5, Cacna1s, Gm37759, Kif21b, Gm15850,
Gm26568, Inava, ENSMUSG00000103594, Gpr25, Gm26781, Camsap2, ENSMUSG00000099337, ENSMUSG00000101413, ENSMUSG00000104509, Zfp281, Platr23, ENSMUSG00000097113, Gm24086, ENSMUSG00000104360, Nr5a2, Gm22727, Gm37101, Lhx9, 2310009B15Rik, Dennd1b, Gm37045, Gm37470, 4933436E23Rik, Zbtb41, Aspm,
Kcnt2, Gm28724, Glrx2, ENSMUSG00000090323, Brinp3, ENSMUSG00000101457, Pla2g4a, ENSMUSG00000104812, Ptgs2, Ptgs2os, ENSMUSG00000100690, Tpr, Odr4, Hmcn1, ENSMUSG00000103238, Niban1, Edem3, 2810414N06Rik, Tsen15, Rgl1, ENSMUSG00000080950, Arpc5, Smg7, Nmnat2, ENSMUSG00000079138,
Gm46246, Shcbp1l, Npl, Gm6652, Rgs8, Rgs16, Gm28286, Gm25336, A830008E24Rik, 4930452N14Rik, 4930532M18Rik, Cacna1e, Ier5, Stx6, BC034090, Gm37089, Tor1aip1, Tor1aip2, Fam163a, Nphs2, Axdnd1, Tor3a, Gm28693, ENSMUSG00000109913, Cryzl2,
ENSMUSG00000087093, Sec16b, Brinp2, Astn1, 1600012P17Rik, Cop1, ENSMUSG00000103289, 4930523C07Rik, ENSMUSG00000104111, Mrps14, Cacybp, 4933417C20Rik, Gm36975, Rabgap1l, Gm22489, Cenpl, Dars2, Klhl20, Ankrd45, Gm5049, Suco, Pigc, Gm38304, Dnm3, ENSMUSG00000066752,
Mettl13, Vamp4, Gm37273, Gm37644, Gorab, Rpsa-ps1, Kifap3, Scyl3, F5, Gm16548, Ccdc181, Gm32569, 4930568G15Rik, Sft2d2, Gpr161, Gm38210, Rcsd1, Creg1, Gm16565, Cd247, ENSMUSG00000102363, Gm37856, Gm37469, Pou2f1, Gm26665,
Gm7626, Gpa33, Mael, Ildr2, ENSMUSG00000091393, Pogk, Gm37904, Gm16701, ENSMUSG00000102548, Mir6347, Tmco1, ENSMUSG00000088246, Aldh9a1, Mgst3, Rxrg, Lmx1a, Pbx1, ENSMUSG00000103463, Rgs5, Hsd17b7, 3110045C21Rik, Uhmk1, 4930500M09Rik, Nos1ap, Atf6,
Dusp12, Gm26620, Fcgr2b, ENSMUSG00000099119, Cfap126, Pcp4l1, Fcer1g, Ndufs2, Adamts4, B4galt3, Usp21, Ufc1, Pfdn2, Nit1, Klhdc9, Nectin4, Arhgap30, Usf1, Tstd1, Gm9765, Mir7683, Gm37981, Cd48, ENSMUSG00000103083, Gm19030,
Cd84, Ncstn, Copa, Gm37756, Pex19, Dcaf8, Pea15a, Casq1, Gm37950, Kcnj10, Pigm, ENSMUSG00000104351, Cfap45, Vsig8, Dusp23, Gm26077, Cadm3, Or10x1, Grem2, Rgs7, Fh1, Kmo, Exo1, ENSMUSG00000094820, Becn2,
Pld5, Gm38101, ENSMUSG00000103367, Gm37519, Gm26801, ENSMUSG00000102432, Gm37280, Gm37858, Catspere1, Catspere2, ENSMUSG00000102493, Desi2, ENSMUSG00000104126, Drc8, Kif26b, Gm16564, Smyd3, Tfb2m, Cnst, Coq8a, Stum, Mir6904, Mixl1, Gm38293, Gm18036,
Lefty2, Pycr2, Lefty1, Tmem63a, ENSMUSG00000085563, Ephx1, ENSMUSG00000102219, ENSMUSG00000103178, Gm16547, Ccdc121rt1, Dnah14, Lbr, Degs1, Fbxo28, ENSMUSG00000102234, Gm37516, Gm37218, Ccdc185, Susd4, Gm37542, Aida, Brox, Taf1a, Hhipl2, ENSMUSG00000104022,
Hlx, Mtarc1, Mir1981, Mtarc2, C130074G19Rik, Gm38251, Mark1, Rab3gap2, Iars2, Gm37785, Bpnt1, Eprs1, ENSMUSG00000097261, 9630028B13Rik, Lyplal1, Tgfb2, Gm29491, Rrp15, ENSMUSG00000097784, D1Pas1, Gm37912, Gm43496, Spata17, Gpatch2, Gm38155,
Esrrg, Gm55759, Ush2a, Gm25095, Kctd3, ENSMUSG00000103669, Kcnk2, ENSMUSG00000104507, Cenpf, Prox1, Prox1os, Gm28172, Rps6kc1, Vash2, ENSMUSG00000097845, Tatdn3, Nsl1, Gm38188, Atf3, D730003I15Rik, Nenf, Pacc1, Gm37688, Lpgat1, ENSMUSG00000097416,
Mir3473c, Traf5, Gm26879, Gm10516, Gm37055, Kcnh1, Hhat, A730013G03Rik, ENSMUSG00000100872, Gm2367, Utp25, Irf6, A130010J15Rik, Hsd11b1, G0s2, Lamb3, Plxna2, Cd34, Gm37027, Cd46, Cr1l, Cr2, ENSMUSG00000099208, Ppp1r14c, Plekhg1,
ENSMUSG00000082123, Gm16148, Esr1, Syne1, Rgs17, ENSMUSG00000111902, Oprm1, Ulbp1, Lrp11, Pcmt1, Katna1, B430219N15Rik, Zc3h12d, Gm24726, Ust, Samd5, Gm6150, Gm25635, Adgb, Rab32, Grm1, Fbxo30, ENSMUSG00000097007, Gm9797, Plagl1,
Fuca2, Adat2, Pex3, Aig1, Hivep2, ENSMUSG00000019865, Vta1, Cited2, Gm20655, Ect2l, Ccdc28a, ENSMUSG00000096977, Hebp2, Gm48297, Arfgef3, Gm32926, ENSMUSG00000110737, Olig3, 9230106D20Rik, Il20ra, Slc35d3, Pex7, Mir6413, Mtfr2, ENSMUSG00000092051,
Pde7b, Ahi1, Gm48189, Gm26577, Myb, Hbs1l, 4930455C13Rik, 1700020N01Rik, Sgk1, E030030I06Rik, Raet1e, H60b, Gm26528, ENSMUSG00000097705, Gm5421, Slc2a12, ENSMUSG00000112397, Tcf21, Eya4, Slc18b1, Vnn1, Gm40614, Stx7, Ccn2, Enpp1,
Med23, Akap7, ENSMUSG00000112371, Gm25016, Smlr1, Gm29571, ENSMUSG00000112803, Gm9767, Tmem200a, ENSMUSG00000112808, L3mbtl3, ENSMUSG00000111950, Arhgap18, Lama2, ENSMUSG00000064208, Gm9824, Echdc1, ENSMUSG00000110830, Rnf146, Gm30698, Gm48159, Rspo3, ENSMUSG00000111427, Gm232, Gm4780,
Hey2, Gm48862, Gm5422, Hddc2, Tpd52l1, Gm8793, Nkain2, Clvs2, Gm15939, Zup1, Gm48034, Calhm6, Tspyl1, Tspyl4, Nt5dc1, Frk, Gm47044, Hs3st5, Gm22554, ENSMUSG00000046463, Lama4, Slc60a2b, ENSMUSG00000097890, Mfsd4b2, Mfsd4b3-ps,
Gm48839, Slc60a2a, Rpf2, Gtf3c6, ENSMUSG00000065870, Snord3a, Amd1, Gm8948, Gm18671, Slc22a16, Mettl24, Gpr6, ENSMUSG00000093933, Fig4, Ak9, Gm18305, ENSMUSG00000094663, Mical1, Smpd2, Ppil6, ENSMUSG00000090708, Armc2, 1700016J18Rik, Foxo3, ENSMUSG00000088165,
Nr2e1, Ostm1, Sec63, Gm26464, Scml4, ENSMUSG00000111293, Sobp, 9030612E09Rik, ENSMUSG00000094955, Bend3, Pam16l, 1700027J07Rik, 4933404K13Rik, ENSMUSG00000091358, Gm18669, Prdm1, Gm35154, Gm48065, Gm48066, Gm4795, Prep, Popdc1, Hace1, Gpx4-ps2, Gm47568,
Gm47364, Gm47379, Grik2, Gm48123, Gm48269, Ascc3, Sim1, Fam162b, Rfx6, Vgll2, Gm47608, Zfa-ps, ENSMUSG00000112552, Slc35f1, Gm17823, Gm47644, Cep85l, Gm47641, Fam184a, Rps8-ps1, Gja1, Serinc1, Pkib, ENSMUSG00000093552, Smpdl3a,
LOC100504180, Duxf3, Gcc2, Gm23058, Gm23223, P4ha1, Pla2g12b, ENSMUSG00000094824, Dnajb12, Ddit4, Chst3, ENSMUSG00000077090, Pcbd1, Tbata, Prf1, Rpl27a-ps1, Lrrc20, Gm47595, Npffr1, Gm28447, Ppa1, Sar1a, ENSMUSG00000112581, Aifm2, Mir5108,
Macroh2a2, Col13a1, Fam241b, Neurog3, Tacr2, Hk1, Hk1os, Hkdc1, Supv3l1, 4930507D05Rik, Srgn, Ddx21, Gm47257, ENSMUSG00000112378, Ccar1, Slc25a16, Pbld1, Atoh7, Mypn, Herc4, ENSMUSG00000045391, Gm7530, ENSMUSG00000048185, Lrrtm3, Gm31763,
Nrbf2, ENSMUSG00000074999, 4930563J15Rik, Zfp365, Cabcoco1, Tmem26, ENSMUSG00000111941, Rhobtb1, A930033H14Rik, Cdk1, ENSMUSG00000112729, Ccdc6, Fam13c, ENSMUSG00000112870, ENSMUSG00000112566, Gm20609, ENSMUSG00000112108, ENSMUSG00000053830, Adora2a, Gm5779, Upb1, Ggt1, Cabin1, Gstt4, Gstt2,
Mif, Smarcb1, Slc5a4a, Mir678, Prmt2, Gm16240, Dip2a, 1700094J05Rik, Pcnt, 2610028H24Rik, Mcm3ap, Ybey, Lss, ENSMUSG00000085468, Ftcd, Col6a2, ENSMUSG00000112721, Slc19a1, Col18a1, ENSMUSG00000112612, Adarb1, Slx9, Itgb2, Tspear, Krtap10-33,
Krtap10-28, Krtap12-23, Krtap12-21, Krtap12-1, Krtap12-20, Krtap12-24, ENSMUSG00000112864, Krtap10-30, Krtap10-22, Krtap10-26, Krtap10-23, Krtap10-25, Krtap10-29, Krtap10-34, Krtap10-27, Krtap10-20, Krtap10-4, Krtap10-10, Krtap10-35, Krtap10-31, Trpm2, Cfap410, Pfkl, Aire, Dnmt3l,
Gatd3a, Pwp2, Trappc10, ENSMUSG00000112641, Rrp1, Cstb, ENSMUSG00000055704, ENSMUSG00000089533, ENSMUSG00000112224, ENSMUSG00000099247, Gm5951, Hacl2, Gm30400, Tektl1, Slc1a6, 2610008E11Rik, C2cd4c, Shc2, Gm47163, Cimap1d, Madcam1, Polrmt, Fgf22, Gm48495, Gm17134,
Plppr3, Prtn3, Elane, Cfd, Arid3a, Wdr18, Grin3b, Abca7, Polr2e, Midn, Efna2, Ndufs7, Dazap1, Apc2, Adamtsl5, Mex3d, Atp8b3, Gm49322, Mknk2, Dot1l, Sf3a2, Plekhj1, Lingo3, Timm13, Lmnb2,
Gadd45b, Diras1, Gm16099, Thop1, Pias4, Eef2, Dapk3, ENSMUSG00000053603, Nmrk2, Atcay, Zfr2, Matk, Pip5k1c, Hmg20b, Tektip1, Mir6913, Gm48551, Smim44, Nfic, Ncln, S1pr4, Gm47697, Tle5, Tle2, Gm15917,
Ankrd24, Zfp873, BC024063, ENSMUSG00000112110, Zfp938, Gm4924, Uqcc6, Tdg, Glt8d2, Gm47560, 1700028I16Rik, Eid3, Gm4799, Nopchap1, Aldh1l2, Washc4, Appl2, 1500009L16Rik, Gm37908, Gm5425, Nuak1, ENSMUSG00000111478, Ckap4, Gm25657, Polr3b,
ENSMUSG00000097309, ENSMUSG00000089451, Mterf2, Cry1, Abtb3, ENSMUSG00000112451, ENSMUSG00000112479, ENSMUSG00000111884, ENSMUSG00000112418, ENSMUSG00000112326, Pwp1, Rtcb, Timp3, Syn3, ENSMUSG00000112115, Gm48461, Gm19989, 1810014B01Rik, Hsp90b1, Ttc41, ENSMUSG00000092686, Gm16270, Gm16280, 1700113H08Rik, Igf1,
ENSMUSG00000112222, Sycp3, Gm29807, Arl1, Gm4925, Slc5a8, Gas2l3, Slc17a8, Bltp3b, Anks1b, Gm5780, Slc25a3, ENSMUSG00000110847, Gm31592, ENSMUSG00000111470, Cfap54, Gm47344, Amdhd1, Ccdc38, Snrpf, 4933408J17Rik, Gm15963, Usp44, Metap2, Ndufa12,
Gm16155, Mir7211, Cep83, Cep83os, Gm48718, Plxnc1, Cradd, 2310039L15Rik, Mrpl42, ENSMUSG00000112439, Gm47708, Gm47725, Gm24433, Gm48505, 4930556N09Rik, Ccer1, Gm25658, Gm10754, Gm48761, ENSMUSG00000055108, Gm34574, Gm48884, Dusp6, Gm34921, Gm48085,
ENSMUSG00000112245, Gm4781, Cep290, Tmtc3, Rlig1, Alx1, Lrriq1, Slc6a15, Gm47226, Gm48206, Tmtc2, Gm15663, Ppfia2, Acss3, Lin7a, Gm38117, Myf5, Pawr, ENSMUSG00000093762, Brcc3dc, Gm47477, Syt1, Nav3, Gm48851, ENSMUSG00000112246,
Gm28592, ENSMUSG00000112706, Krr1, Glipr1l2, Gm48047, Kcnc2, Atxn7l3b, ENSMUSG00000097185, Trhde, ENSMUSG00000084865, Tmem19, Thap2, Lgr5, Ptprr, Taf7l2, Kcnmb4os1, Gm10271, Gm5781, Lrrc10, Cct2, Yeats4, Gm48772, Cpsf6, Gm48903, Kifc5c-ps,
Nup107, Gm47958, ENSMUSG00000104443, Dyrk2, Gm38403, Gm16321, Grip1os3, Helb, Gm47009, Irak3, Tmbim4, Hmga2, ENSMUSG00000088924, Gm16166, Lemd3, Wif1, Tbc1d30, Gm48435, Gns, ENSMUSG00000111926, Gm50454, ENSMUSG00000092841, D930020B18Rik, Avpr1a, Ppm1h,
Mir8104, ENSMUSG00000112283, Slc16a7, Gm47862, Gm9111, Gm30539, Gm47972, Mir546, Tsfm, Mettl1, Eef1akmt3, Marchf9, Agap2, Os9, Slc26a10, F420014N23Rik, Ddit3, ENSMUSG00000092384, LOC139637967, Mars1, Arhgap9, Gm47200, Gli1, Inhbc, Stat6,
Nab2, ENSMUSG00000040195, ENSMUSG00000087163, Zbtb39, Ackr5, ENSMUSG00000112446, Atp5f1b, Snord59a, ENSMUSG00000111947, Rbms2, Stat2, Il23a, Cnpy2, Ankrd52, ENSMUSG00000088393, Mir6915, Gm17201, Nabp2, Gm26347, Mir6916, Zc3h10, Erbb3, Gm9182, Rps26, Gm26876,
Suox, ENSMUSG00000118400, Dgka, Rpsa-ps2, Gm25494, Or6c38, Neurod4, ENSMUSG00000040540, Gm18755, Gm31793, ENSMUSG00000093816, Ftl1-ps2, ENSMUSG00000087111, ENSMUSG00000081208, Eif4enif1, Patz1, Gm12592, Rnf185, 8430429K09Rik, Pla2g3, Selenom, Smtn, ENSMUSG00000084211, ENSMUSG00000084310, Gm24013,
Osbp2, 4921536K21Rik, Dusp18, Pes1, Gal3st1, Sec14l4, Sec14l3, Rnf215, Sf3a1, Ccdc157, Tbc1d10a, Castor1, Osm, Hormad2, Mtmr3, Zmat5, Uqcr10, Cabp7, Nipsnap1, Thoc5, Nefh, Rasl10a, Ewsr1, Rhbdd3, Gm11962,
Ccdc117, Gm11964, Mrps24, Dbnl, Pgam2, Aebp1, Pold2, Ykt6, Camk2b, Ddx56, Tmed4, Ogdh, Zmiz2, H2az2, ENSMUSG00000083693, Nacad, Gm24313, ENSMUSG00000065686, Gm11978, Gm11981, Gm11977, Adcy1, Igfbp1, Igfbp3, Hus1,
Gm11992, Sun3, Upp1, ENSMUSG00000101841, Vwc2, Gm26458, Zpbp, 4930512M02Rik, Ikzf1, ENSMUSG00000085652, ENSMUSG00000073145, Grb10, Cobl, ENSMUSG00000084055, Pom121l12, 1700046C09Rik, Vstm2a, ENSMUSG00000083925, Sec61g, ENSMUSG00000084347, Egfr, Fbxo48, Eldr, Plek, Cnrip1,
Pno1, Dnaaf10, C1d, Etaa1, ENSMUSG00000086468, 8430419K02Rik, ENSMUSG00000104244, 4933406G16Rik, ENSMUSG00000085035, Cep68, Aftph, Peli1, Vps54, Gm12045, Wdpcp, Mdh1, ENSMUSG00000083761, Otx1, Ehbp1, Tmem17, Gm12052, ENSMUSG00000082576, Cct4, Fam161a, ENSMUSG00000085665,
Xpo1, Sanbr, Pus10, Pex13, ENSMUSG00000104783, ENSMUSG00000085167, 4930538E20Rik, 4933427E13Rik, Mir6372, ENSMUSG00000032985, Fancl, Vrk2, ENSMUSG00000068314, Ccdc85a, Efemp1, Rpsa-ps5, Pnpt1, Cfap36, Ccdc88a, Prorsd1, ENSMUSG00000085165, Mtif2, Gm12091, Fem1al, Sptbn1,
Acyp2, ENSMUSG00000083990, Asb3, Gpr75, Erlec1, Chac2, Bod1, ENSMUSG00000085772, 4930524B15Rik, Nsg2, Gm12109, Snrnp25, Mpg, Sh3pxd2b, Stk10, Fbxw11, Smim23, Gm12111, Fgf18, Ranbp17, Gabrp, Kcnip1, Kcnmb1, Foxi1, Dock2,
Spdl1, Slit3, Mir218-2, Fbll1, Rars1, Wwc1, Tenm2, Mat2b, Nudcd2, Hmmr, Ccng1, ENSMUSG00000058809, Gabra1, Gabrb2, Gm12148, Pttg1, Slu7, ENSMUSG00000084307, C1qtnf2, Ccnjl, Pwwp2a, Ttc1, Adra1b, Gm12153, Ublcp1,
Ebf1, ENSMUSG00000086686, Clint1, Lsm11, Thg1l, Sox30, Gm12165, Nipal4, Mir7239, Med7, ENSMUSG00000082530, Sgcd, Gm12176, ENSMUSG00000082250, Gm12183, Rack1, Gm25296, Trim41, Trim7, Cdk2ap1rt, Gm16170, Irgm1, Psme2b, Ifi47, ENSMUSG00000082116,
Or2t26, Or2y1d, ENSMUSG00000069890, Flt4, Scgb3a1, Mapk9, Rasgef1c, Gm12194, Tbc1d9b, Mrnip, Sqstm1, Cby3, Rufy1, ENSMUSG00000089366, ENSMUSG00000085564, Gm12200, Zfp354c, Zfp879, Grm6, Zfp454, Zfp2, Zfp354b, Prop1, Or1ad1, Zfp354a,
ENSMUSG00000081296, Msantd5, Platr20, Clk4, Msantd5l, Col23a1, Phykpl, Rmnd5b, Trappc2b, Sar1b, Jade2, Gm39822, Xtbd1, ENSMUSG00000108218, Gm12206, Skp1, Tcf7, Gm12209, Fstl4, Hspa4, Zcchc10, Uqcrq, Shroom1, Gm74490, Gm12212,
ENSMUSG00000049427, Sowaha, Septin8, Rad50, Il5, Carinh, ENSMUSG00000082271, ENSMUSG00000082380, ENSMUSG00000081098, ENSMUSG00000080768, Slc22a4, Pdlim4, ENSMUSG00000036045, Csf2, Acsl6, Meikin, ENSMUSG00000078151, Fnip1, Rapgef6, ENSMUSG00000082503, Cdc42se2, Lyrm7os, Lyrm7, Hint1, Gpx3,
Tnip1, ENSMUSG00000044751, Slc36a3, Slc36a1os, Slc36a1, Glra1, ENSMUSG00000086020, Nmur2, ENSMUSG00000081749, Mfap3, Fam114a2, ENSMUSG00000083657, Gm12249, Faxdc2, Gm12247, Gm12246, Gemin5, Irgm2, Igtp, Gm5038, 4930438A08Rik, Zfp692, Sh3bp5l, Gm12251, Or11l3,
Trim58, Or2w3, Or2w3b, Or2t45, Zfp39, ENSMUSG00000086063, Rnf187, H2bc27, Trim17, H2ac25, H2bc26, ENSMUSG00000106175, H3f4, Obscn, Iba57, Guk1, Mrpl55, 2610507I01Rik, 2310033P09Rik, ENSMUSG00000072898, Wnt9a, ENSMUSG00000093572, Prss38, Gm15755, Zfp867,
ENSMUSG00000084145, Zkscan17, 4933439C10Rik, Or2b11, Or2w25, Mprip, Pld6, ENSMUSG00000085551, Pemt, Rai1, Mir6921, Srebf1, Gm12265, ENSMUSG00000098349, Tom1l2, Drc3, Gid4, Atpaf2, Gm12623, ENSMUSG00000094278, ENSMUSG00000093978, ENSMUSG00000094566, Top3a, Smcr8, Shmt1,
Dhrs7b, Tmem11, Map2k3, Map2k3os, Kcnj12, Tnfrsf13b, Rps13-ps5, Slc47a2, Slc47a1, ENSMUSG00000082032, Mfap4, Mapk7, B9d1, ENSMUSG00000060808, ENSMUSG00000083212, Adora2b, Ubb, ENSMUSG00000087120, Snord49b, Snord49a, 2410006H16Rik, Zfp287, ENSMUSG00000084020, Zfp286, Trim16,
ENSMUSG00000086677, Tekt3, ENSMUSG00000081455, 9630013K17Rik, Cox10, ENSMUSG00000087497, Hs3st3a1, ENSMUSG00000080430, Elac2, Arhgap44, Myocd, Mir744, Zkscan6, Dnah9, Gm12296, Shisa6, Tmem238l, Tmem220, Mir6923, Gas7, Rcvrn, Glp2r, Gsg1l2, Dhrs7c, Stx8,
Cfap52, C78197, Gm12305, Ntn1, Pik3r5, Pik3r6, Mfsd6l, Ndel1, Rnf222, Rpl26, Arhgef15, Slc25a35, Pfas, Ctc1, Aurkb, Tmem107, Snord118, Gm12306, ENSMUSG00000088787, Vamp2, Hes7, Alox12b, Alox8, Gucy2e, Kcnab3,
Rnf227, Chd3, Cyb5d1, Naa38, Tmem88, Kdm6b, Efnb3, Wrap53, Trp53, Atp1b2, Mpdu1, Mir1934, Tnfsfm13, Tnfsf12, Polr2a, Fgf11, Spem1, Tnk1, Tmem95, Mir6924, 2810408A11Rik, Neurl4, Gps2, Eif5a, Ybx2,
Slc2a4, Ctdnep1, Elp5, ENSMUSG00000105100, Gabarap, Phf23, Dvl2, Acadvl, Dlg4, Asgr2, Slc16a11, Slc16a13, Bcl6b, Bacc1, Gm21988, Rnasek, Alox12, Alox12e, Alox15, ENSMUSG00000082145, Pelp1, Arrb2, Med11, Cxcl16, Zmynd15,
Tm4sf5, Gltpd2, Psmb6, Pld2, ENSMUSG00000072768, Mink1, 4930544D05Rik, Slc25a11, Rnf167, Pfn1, Gm12319, Spag7, Camta2, Kif1c, Inca1, Zfp3, Rabep1, Rpain, Nup88, C1qbp, Dhx33, Derl2, Mis12, Smim48, 9230020A06Rik,
Wscd1, Gm22927, Aipl1, Pimreg, Pitpnm3, Med31, 4930563E22Rik, Slc13a5, ENSMUSG00000086951, Xaf1, Fbxo39, Tekt1, Ggt6, Mybbp1a, Spns3, Ankfy1, Zzef1, Cyb5d2, Gm6733, ENSMUSG00000105756, Atp2a3, P2rx1, Camkk1, 4732414G09Rik, Ncbp3,
Haspin, P2rx5, Tax1bp3, Emc6, Ctns, Shpk, Trpv1, Trpv3, Aspa, Gm49340, Spata22, Gm44922, Gm12329, Rap1gap2, Ccdc92b, Cluh, Pafah1b1, Mettl16, Mir6926, Tsr1, Gm28180, Rps12-ps19, Hic1, Mir132, Mir212,
ENSMUSG00000106179, Rpa1, Smyd4, Mir22hg, Mir22, Tlcd2, Prpf8, Slc43a2, Pitpna, ENSMUSG00000085088, Inpp5k, Ywhae, ENSMUSG00000087059, Liat1, ENSMUSG00000080701, Vps53, Dbil5, Gemin4, Glod4, Mrm3, Nxn, Timm22, Gm12341, Bhlha9, Trarg1,
Gosr1, Blmh, Slc6a4, Nsrp1, Mir423, Ssh2, Gm12346, Abhd15, Taok1, ENSMUSG00000077442, Nufip2, Cryba1, ENSMUSG00000081924, Pipox, Sez6, Phf12, Flot2, Traf4, Rab34, Proca1, Spag5, Aldoc, Pigs, Unc119, Foxn1,
Sarm1, Poldip2, Vma12, Nlk, Ccnq, Lyrm9, Nos2, Gm44787, Rab11fip4, ENSMUSG00000086474, Utp6, Suz12, Crlf3, Atad5, Adap2os, Rhot1, Rhbdl3, Zfp207, Psmd11, Myo1d, Tmem98, Spaca3, 4930507D10Rik, 1700071K01Rik, Gm11418,
Asic2, Tmem132e, Rffl, Rad51d, Nle1, Slfn5, Slfn9, Slfn10, Gm48462, Slfn4, Slfn3, ENSMUSG00000083161, ENSMUSG00000064856, AA465934, Pex12, Ap2b1, Rasl10b, Gas2l2, Mmp28, Ccl5, Ccl4, Heatr6, ENSMUSG00000081342, ENSMUSG00000084666, Ddx52,
Tada2a, Lhx1, Lhx1os, Dhrs11, 4930502E09Rik, Ggnbp2, ENSMUSG00000092644, Znhit3, Ca4, Rpl13-ps1, Chct1, ENSMUSG00000080791, ENSMUSG00000088136, Bcas3, Mir5110, Bcas3os2, Tbx2, 2610027K06Rik, Tbx4, Brip1, Brip1os, Ints2, ENSMUSG00000088091, Gm11478, Vmp1,
Ptrh2, Ypel2, Gdpd1, Gm11479, Smg8, Ska2, Trim37, Gm11491, Ppm1e, Rad51c, Tex14, ENSMUSG00000098943, ENSMUSG00000105025, ENSMUSG00000099291, ENSMUSG00000104856, ENSMUSG00000098641, ENSMUSG00000104896, Gm11489, Septin4, Mtmr4, Hsf5, Rnf43, Supt4a, Mir142b, Mir142,
Mpo, Gm11505, Mks1, Dynll2, Srsf1, Gm11508, Vezf1, ENSMUSG00000018378, Mrps23, ENSMUSG00000108634, Ccdc182, Msi2, C030037D09Rik, Akap1, 4930556N13Rik, Scpep1, Coil, Trim25, Dgke, Nog, ENSMUSG00000085798, Pctp, Hlf, Cox11, Stxbp4,
Tom1l1, Ca10, Nme1, Nme1-nme2, B230206L02Rik, Wfikkn2, Ankrd40, Cacna1g, Spata20, Mycbpap, Rsad1, Chad, Acsf2, Lrrc59, Mrpl27, Eme1, Xylt2, Gm11542, Cdc34b, Col1a1, ENSMUSG00000089404, Sgca, Ppp1r9b, Pdk2, Dlx3,
ENSMUSG00000085992, Slc35b1, Gm29477, Gm11522, ENSMUSG00000084856, Phb1, Gm9796, Abi3, Gngt2, B4galnt2, Calcoco2, Ttll6, Gm11535, Hoxb13, Gm11539, ENSMUSG00000078706, Hoxb8, Hoxb7, Hoxb6, Hoxb5, Hoxb4, ENSMUSG00000075589, Hoxb2, Hoxb3os, Hoxb1,
Skap1, ENSMUSG00000075586, Snx11, Cbx1, Nfe2l1, Gm11524, Cdk5rap3, D030028A08Rik, Prr15l, Pnpo, Sp6, Gm11532, Scrn2, Mrpl10, Lrrc46, Gm11574, Tbx21, Mir7235, Npepps, Gm11592, Mrpl45, Gpr179, Arhgap23, ENSMUSG00000047988, Gm11611,
Srcin1, Epop, Mllt6, Mir6927, Cisd3, Cwc25, Spmap1, Snora21, Rpl23, ENSMUSG00000082715, Plxdc1, Arl5c, Cacnb1, Gm11629, Rpl19, Med1, Cdk12, Gm20644, Ppp1r1b, Pgap3, ENSMUSG00000089223, Mien1, Gm12352, Ikzf3, Zpbp2,
Ormdl3, Lrrc3c, ENSMUSG00000085955, Gm22059, Thra, Nr1d1, Msl1, Wipf2, Cdc6, Rara, Gjd3, Top2a, Igfbp4, Ccr7, Krt222, Krt24, Krt25, Krt26, Krt27, Krt28, Krt10, A830036E02Rik, Krt12, Krt20, Krt23,
Krtap3-1, Krtap1-5, Krtap1-4, Krtap9-3, Krtap2-22, Krtap2-20, Krtap4-1, Krtap4-2, Krtap4-7, Krtap4-24, Krtap4-25, Krtap4-6, Gm14190, Gm52959, Gm52961, Gm52962, Gm14186, Gm14193, Gm52963, Gm14188, Krtap4-22, Krtap4-8, Krtap4-9, Krtap4-23, Krtap4-21,
Krtap4-20, Krtap4-13, Krtap4-26, Krtap4-27, Krtap4-16, Krtap9-21, Krtap9-20, Krtap9-1, Krtap9-22, Gm11566, Krtap31-3, ENSMUSG00000086688, Krtap9-5, Krtap29-1, Krtap16-1, Krtap17-1, Krt33a, Krt33b, Krt34, Krt31, Gm52966, Krt32, Krt36, Krt13, Krt19,
Krt9, Gm11598, Krt16, Krt17, Gast, Hap1, Jup, P3h4, Nt5c3b, Klhl11, Mir7116, Dnajc7, Nkiras2, ENSMUSG00000085604, Kat2a, Rab5c, Kcnh4, Hcrt, Ghdc, Stat5b, Stat5a, Coasy, Mlx, Psmc3ip, ENSMUSG00000092762,
Ezh1, Ramp2, Vps25, Gm11615, Becn1, Psme3, Aoc2, Aoc3, Gm11618, Aarsd1, Mir6929, Rundc1, Gm27029, Ptges3l, Rpl27, Vat1, Ccdc200, ENSMUSG00000065820, LOC666331, Rdm1, ENSMUSG00000065767, ENSMUSG00000064702, Arl4d, Dhx8, Meox1,
Dusp3, Cfap97d1, Mpp3, Cd300lg, Ppy, Pyy, Nags, ENSMUSG00000087339, Tmem101, G6pc3, Hdac5, Mir8101, Asb16, Tmub2, Slc4a1, Bloodlinc, Rundc3a, Fam171a2, ENSMUSG00000082487, Gpatch8, Gm11627, Fzd2, ENSMUSG00000086283, Meioc, Ccdc43,
Adam11, Gjc1, Eftud2, Dnaaf19, Fam187a, Gfap, Kif18b, C1ql1, 2410004I01Rik, Mir6931, Dcakd, Hexim2, Fmnl1, ENSMUSG00000092371, Spata32, ENSMUSG00000085360, Arhgap27, ENSMUSG00000085733, Gm11643, Gosr2, C130046K22Rik, Wnt9b, Wnt3, Gm8738, Nsf
